Pithecia pithecia: curated Gene Ontology annotations
Source: UniProt-GOA
Evidence codes: ISS sequence or structural similarity

activation of innate immune response (biological process, GO:0002218)
- TRIM5 (Tripartite motif-containing protein 5): involved in, ISS

positive regulation of MAPK cascade (biological process, GO:0043410)
- TRIM5: involved in, ISS

positive regulation of canonical NF-kappaB signal transduction (biological process, GO:0043123)
- TRIM5: involved in, ISS

protein K63-linked ubiquitination (biological process, GO:0070534)
- TRIM5: involved in, ISS

regulation of lipopolysaccharide-mediated signaling pathway (biological process, GO:0031664)
- TRIM5: involved in, ISS

P-body (cellular component, GO:0000932)
- TRIM5: located in, ISS

cytoplasm (cellular component, GO:0005737)
- TRIM5: located in, ISS

cytoplasmic ribonucleoprotein granule (cellular component, GO:0036464)
- TRIM5: located in, ISS

mitochondrial inner membrane (cellular component, GO:0005743)
- COX4I1 (Cytochrome c oxidase subunit 4 isoform 1, mitochondrial): located in, ISS

nucleus (cellular component, GO:0005634)
- TRIM5: located in, ISS

pattern recognition receptor activity (molecular function, GO:0038187)
- TRIM5: enables, ISS

ubiquitin-protein transferase activity (molecular function, GO:0004842)
- TRIM5: enables, ISS
